Organism: Mus musculus
Source: MSigDB 2026.2.Mm, Mammalian Phenotype Ontology

Members (181):
Nfia, Hoxa13, Anks6, Bcl2, Fmn1, Slit3, Stk10, Cys1, Pcnt, Dact1, Bmp7, Acvr2b, Nacc1, Wnt9b, Exosc3, Ucp2, Dlg5, Ces1d, Lama5, Prickle1, Ptgis, Tns1, Dnah5, Wt1, Bbs4,
Dnal1, Ace, Trak1, Zdhhc5, Flcn, Spry1, Rabgap1, Atp8b1, Sugct, Mapk7, Ccdc39, Lin7c, Myoz1, Cep55, Gpr39, Tulp3, Crim1, Robo2, Dnm2, Tent2, Cntrl, Sdccag8, Tmem218, Pdgfrb, Plxnd1,
Tbx6, Invs, Gt(ROSA)26Sor, Ndst1, Rnd3, Wars1, Pkd1, Pdzph1, Vamp5, Vhl, Pdcd4, Krt2, Klrb1, Mrgprb2, Cmpk1, Arl3, Bbs2, Tmem216, Bdkrb2, Nphs1, Pde1a, Tdrp, Cplane1, Ccdc88b, Trp63,
Gdnf, Pkhd1, Cc2d2a, Arhgdia, Pkd2, Efna5, Lzts2, Grip1, Dchs1, Tfap2b, Cdkn2c, Fat4, Bmp10, Uox, Lgr4, Gpa33, Slc3a1, Glis2, Umod, Lrp2, Wwtr1, B9d1, Aqp2, Fgf13, Cct8l1,
Mtss1, Ttc21b, Nphp3, Arhgap35, Cbx1, Itga3, Cep290, Crb3, Ltbp3, Tsc1, Agtr2, Ppil1, Nucb1, Kirrel1, Pdcd6ip, Dnah11, Bicc1, Prkag2, Wdpcp, Arih2, Tmem132a, Glyr1, Jade3, Slc2a9, Ovol1,
Mitf, Lamc1, Plekha8, Cxcr4, Sclt1, Aqp11, Ptk7, Dctn5, Dzip1l, Ltbp1, Slit2, Tom1l2, Dspp, Fryl, Mafb, Pigv, Col4a1, Nphp1, C3ar1, Zbtb14, Bmp4, Mapt, Mks1, Nek8, Chrna3,
Pdss2, Gpc3, Fras1, Nek1, Slc9a1, Agtr1a, Ift88, Qrich1, Ift140, Txndc15, Ttbk2, Inpp5e, Gldc, Pccb, Pax2, Tbc1d32, H3f3b, Fam72a, Robo1, Lgmn, Ephb4, Tsc2, Xylt2, Nelfa, Glis3,
Plekhm1, Ret, Tmem67, Hmx2, Ptgs2, Sall1

Gene set: MP_KIDNEY_CYST
presence of one or more abnormal membranous sacs in any portion of the pair of organs responsible for urine secretion
Exact source: MP:0003675
